Phenotype: tail bobbed
Species: Caenorhabditis elegans
Database: WormBase phenotype annotations
Description: Swelling of the tail hypodermis resulting in a prematurely-truncated and thickened appearance of the tail. In C. elegans, this is usually applies to hermaphrodites.
Identifier: WBPhenotype:0001596
Parent terms: is a tail morphology variant

Genes whose perturbation gives this phenotype (1):
- vab-7 (Homeobox protein vab-7): (allele) WBPaper00024194
